Organism: Homo sapiens
Source: ChEA3 tissue library, hematopoietic
Content: genes co-expressed with the factor in samples of this tissue

Co-expressed genes (300):
S100P PGLYRP1 ANXA3 BPI CEACAM6 B4GALT5 DEFA4 CLTCL1 DEFA1B LTF SLPI S100A8 HP PRRT4 DEFA3 PADI4 OLFM4 LCN2 MNDA GCA CRISP3 MS4A3 S100A9 LRRC4 ARG1
BST1 RNASE3 DEFA1 ELANE CAMP CST7 CEACAM8 APMAP ABCA13 GPR160 ADGRG3 AMPD3 RAB27A MCEMP1 PLBD1 TKT SRGN ITGAM MSRB1 CYP4F3 NLRC4 ALOX5AP CTSG DNAJC5 AP5B1
CDA CYBB RAB31 AZU1 DEFA8P RAB44 ORM1 PGD PYGL P4HB RNASE2 CHIT1 RGL4 GRK6 LIPM PADI2 RETN RFLNB CORO1A AC018755.18 EMB SLC75A1 GLT1D1 ZBTB7B TSPO
RP11-392E22.5 TCN1 CEACAM3 LRP3 ORM2 P2RY13 GPR84 ALAS1 DEFT1P HK3 LIN7A CSTA CRISP2 SH3BP5L ELOVL3 KIF21B NADK FCN1 SLC28A3 S100A12 SIRPA TFF3 MGAM NFAM1 DEFA6
DYSF SOWAHD MMP25 B4GALNT3 PIWIL4 LASP1 SERPINB10 CEACAM1 SLC22A15 ANXA11 PRKCD NCF2 MMP9 CLEC4D ALOX5 RTN3 VASP GVINP2 MAPK14 NTNG2 DGKZ ZDHHC3 IPCEF1 SIGLEC5 PTX4
MYO1F LPCAT2 NCF4 RP11-392E22.9 AFF2 SIRPB1 GRK2 GNAI2 FAM107B RP11-379K17.9 MPO MEGF9 FGR ARRB2 EFHD2 CD177 BMX OLR1 AL672296.1 LGALS12 ABTB1 FCAR HAL MYH9 RGS19
CORO2A GYG1 PRAM1 CEACAM4 ICAM3 STOM YWHABP1 FUT4 CITED2 MAML1 FES NBEAL2 PTPRJ LTA4H MARK2 CD101 CILP2 RAB32 CYBA ANXA6 GMIP DRC1 CTD-3214H19.16 CSF3R PNPLA2
CNN2 OR6K3 SPATC1 CRACDL RAB40C GRN OR9A4 C3AR1 CCDC88B PFN1 CPNE3 UBTD1 RP11-115L11.1 CAMKK2 SPI1 IL18RAP CLEC12A GFI1 HAUS8P1 NDUFA5P6 RP11-512N21.1 NEUROD4 TMSB4X BASP1 WAS
TMC8 VAT1 IMPDH1 ARAP3 RP3-431A14.4 RP11-11L12.2 SURF4 DZIP1L FRMD7 CKAP4 MID1IP1 UROC1 FRAT2 PROKR2 UBL3 GSN ISY1-RAB43 FOLR3 RP11-51E20.1 PRELID2P1 MYL6 FZD9 CHI3L1 MTND3P19 SLCO4C1
PGAM1 PSTPIP1 TPP1 PSG6 MMP8 OS9 RP11-20P5.2 U82670.9 ALDH3B1 RP11-3B12.4 MRTFA LYZ G6PD OR6N1 ITGB2 LCE5A TSC22D4 ACTN1 HSFX1 AC006946.12 ARHGAP9 VSTM1 TGM3 CLEC11A CAP1
PBX2 AL513122.2 KCNAB2 CALR IRS2 H2AB3 COL23A1 HLA-A HLA-C CAPN3 STBD1 HDGF PLEKHO2 ROGDI KRTAP16-1 IRAK3 FLOT2 ANKRD18A TMEM170B CFL1 APOBR SUN2 GPI MBD6 IL17RA
DCTN1 JDP2 ARAP1 CYP4F33P ERLIN1 FUT7 ADSS2 MROH4P ABHD17AP5 RP11-358N4.6 CTC-559E9.2 NDRG1 RP11-872D17.8 AKT1 DOK3 GNB2 TRPM2 EHD1 CCND3 RAB19 CCR8 ARHGAP24 CD24 AL365273.1 ST3GAL4

Transcription factor: CEBPE (CCAAT enhancer binding protein epsilon)
